Organism: Xenopus tropicalis
Source: Gene Ontology annotations
Aspect: biological process
Evidence codes: IBA biological aspect of ancestor; ISS sequence or structural similarity

Genes annotated directly (4):
- pde6g (phosphodiesterase 6G): involved in, IBA
- LOC100498474 (retinal cone rhodopsin-sensitive cGMP 3",5"-cyclic phosphodiesterase subunit gamma): involved in, IBA
- pde6h (phosphodiesterase 6H): involved in, IBA
- slc39a14 (solute carrier family 39 (zinc transporter), member 14): acts upstream of or within, ISS

GO term: positive regulation of G protein-coupled receptor signaling pathway
Any process that activates or increases the frequency, rate or extent of G protein-coupled receptor signaling pathway activity.
Identifier: GO:0045745
Synonyms: positive regulation of G protein coupled receptor protein signaling pathway; positive regulation of G protein coupled receptor protein signalling pathway; positive regulation of G-protein coupled receptor protein signaling pathway; positive regulation of G-protein coupled receptor protein signalling pathway; positive regulation of G-protein-coupled receptor protein signaling pathway; positive regulation of G-protein-coupled receptor protein signalling pathway
Parent terms: is a regulation of G protein-coupled receptor signaling pathway; is a positive regulation of signal transduction
Regulates: positively regulates G protein-coupled receptor signaling pathway
